# regulation of glucokinase activity

Organism: Homo sapiens
Source: Harmonizome dataset GO Biological Process Annotations 2015
Set type: biological process

Any process that modulates the frequency, rate or extent of glucokinase activity, the catalysis of the transfer of a phosphate group, usually from ATP, to a glucose molecule. (Gene Ontology, GO_0033131)

Genes (10):
BAD, COX11, DUSP12, FOXA2, GCKR, MIDN, PFKFB1, PFKFB2, PRKN, RANBP2

Link: http://amigo.geneontology.org/amigo/term/GO:0033131
